# RecQ family helicase-topoisomerase III complex

Organism: Rattus norvegicus
Source: Gene Ontology annotations
Aspect: cellular component
Evidence codes: IBA biological aspect of ancestor; IEA electronic annotation; ISO sequence orthology

A complex containing a RecQ family helicase and a topoisomerase III homologue (a member of the topoisomerase type IA subfamily); may also include one or more additional proteins; conserved from E. coli to human.

Genes annotated directly (4):
- Blm (BLM RecQ like helicase): part of, IEA; ISO
- Rmi1 (RecQ mediated genome instability 1): part of, IBA; IEA; ISO
- Rmi2 (RecQ mediated genome instability 2): part of, ISO
- Top3a (DNA topoisomerase III alpha): part of, IBA; IEA; ISO

Identifier: GO:0031422
Synonyms: RecQ helicase-Topo III complex
Parent terms: is a DNA helicase complex; part of chromosome
